trophoblastic neoplasm
Homo sapiens, Harmonizome dataset DISEASES Text-mining Gene-Disease Association Evidence Scores

A germ cell and embryonal cancer that derives_from trophoblastic tissue. (Human Disease Ontology, DOID_4085)

Set type: disease
Association: gene-disease associations from automated text-mining of biomedical literature
Measurement: association by text-mining

Genes (190):
NLRP7, CSH2, CSH1, KHDC3L, CDKN1C, CTSC, INHA, NR0B1, PSG9, LGALS1, NLRP2, PHLDA2, STARD7, ZC2HC1B, TFPI2, PLEKHH1, RNF130, PSG1, AFP, PSMD8, PAEP, HLA-G, TAF7, ARFGAP2, HSPE1,
PSG6, SNTG1, MCM7, CGB3, CGB8, PSG2, ERV3-1, LIG3, NLRP5, TP53, MCAM, CAPZA1, ABO, CLIC1, FRRS1L, MMP12, PPM1A, SRGAP2, GH2, PLAGL1, LNPEP, KRT18, MAS1, PSG5, ZFP57,
SGCE, ZFYVE1, MGAT4A, ANOS1, KRT7, KIF7, HAS1, PCTP, KISS1, KDELR1, CDC123, EBAG9, MIB1, TLE4, SRGAP3, ALPG, ALPP, ALPL, TRH, PGM1, NSG2, ELAVL3, HLA-A, CSHL1, PGF,
HSD17B6, MEFV, SNRPN, IGFBP1, PRL, SDC3, CAPN1, IGF2, MMP23B, CDH1, FASLG, RASA1, PZP, DUOXA1, PROK1, SYN2, GALP, ERBB2, RHCE, USP1, F2R, CDKN2A, CTNNA3, FOXJ1, DNMT3L,
TMEM245, PAK4, TIMP2, RNH1, GPC1, NMS, SYN3, ZNF436, PEG3, BTG2, CTNNA1, IL2, EGFR, PALLD, PCNA, SERPINA7, HLA-C, RAET1E, PI3, SHF, MUC3A, PTPRJ, RHD, LGALS7, PAPPA,
HSD3B1, DYNC1I2, POLL, ITIH4, SOX3, KISS1R, CGB7, CGB5, FANCB, ABCB6, RRM2, RFC2, CSF1R, PEG10, MMP9, SLC67A1, ESD, GH1, FOXD3, CASP10, CACNA1F, CDH11, IGFBP7, ZNF185, HBA1,
CHFR, TNFRSF25, DCN, HBA2, TIA1, ROM1, ERAP1, ANGPT2, MMP2, SMUG1, ENPEP, EED, HIC1, ANGPT1, SH3BP5, SH2B3, NEFL, ADAM12, ERBB4, HRAS, GZMB, SEM1, CEACAM1, PAK1, MUC4,
MGAT5, ID4, NANOG, HSD17B1P1, LAP3, ST14, CD34, LEP, HPN, KRT5, CD68, STAT2, HPGD, F8, ID3
